Organism: Homo sapiens
Source: miEAA, NPInter mature

microRNAs (18):
hsa-miR-1225-3p, hsa-miR-1234-3p, hsa-miR-125a-3p, hsa-miR-149-3p, hsa-miR-17-3p, hsa-miR-3178, hsa-miR-329-3p, hsa-miR-362-3p, hsa-miR-370-3p, hsa-miR-558, hsa-miR-615-3p, hsa-miR-628-3p, hsa-miR-761, hsa-miR-762, hsa-miR-920, hsa-miR-92a-2-5p, hsa-miR-93-3p, hsa-miR-939-5p

microRNA set: GALK1
